GO term: negative regulation of fibroblast migration
Species: Rattus norvegicus
Database: Gene Ontology annotations
Description: Any process that decreases the rate, frequency or extent of fibroblast cell migration. Fibroblast cell migration is accomplished by extension and retraction of a pseudopodium.
Identifier: GO:0010764
Synonyms: negative regulation of fibroblast cell migration
Parent terms: is a regulation of fibroblast migration; is a negative regulation of cell migration
Regulates: negatively regulates fibroblast migration
Child terms with annotated genes: negative regulation of hepatic stellate cell migration (1)
Aspect: biological process
Evidence codes: IBA biological aspect of ancestor; IDA direct assay; IEA electronic annotation; IMP mutant phenotype; ISO sequence orthology; ISS sequence or structural similarity

Genes annotated directly (13):
- Arhgap4 (Rho GTPase activating protein 4): involved in, IMP PMID:17804252
- Braf (B-Raf proto-oncogene, serine/threonine kinase): acts upstream of or within, ISO
- Cygb (cytoglobin): involved in, IDA PMID:14647402
- Fgf2 (fibroblast growth factor 2): involved in, IEA; ISO
- Has1 (hyaluronan synthase 1): involved in, ISO
- Hyal2 (hyaluronidase 2): involved in, ISS; ISO
- Itgb1bp1 (integrin subunit beta 1 binding protein 1): involved in, ISO
- Macir (macrophage immunometabolism regulator): acts upstream of or within, ISO | involved in, IBA
- Mir19a (microRNA 19a): acts upstream of, ISO
- Mir19b1 (microRNA 19b-1): acts upstream of, ISO
- Mir19b2 (microRNA 19b-2): acts upstream of, ISO
- Rac1 (Rac family small GTPase 1): involved in, ISO
- Zeb2 (zinc finger E-box binding homeobox 2): involved in, IDA PMID:30336567

Further genes annotated to more specific terms (1):
- Adipor2 (adiponectin receptor 2)
